Relations of Homo sapiens GNAS-AS1 in curated interaction databases, through Pathway Commons

GNAS-AS1 interacts with HNRNPH1 (BioGRID) [PMID 26760575].